anterior crossvein
Drosophila melanogaster, FlyBase phenotype annotations (phenotypic class, or the anatomical structure affected)

Crossvein that connects the wing vein L3 and wing vein L4.

Identifier: FBbt:00004767
Synonyms: ACV; radial-medial cross-vein
Parent terms: is a crossvein
Child terms with annotated genes: campaniform sensillum of anterior crossvein (5)

Genes whose perturbation gives this phenotype (30):
- fu (fused): fu<15>; fu<1> (somatic clone) PMID:9858670
- svr (silver): svr<poi> PMID:16556608; svr<1> PMID:16556608
- gbb (glass bottom boat): gbb<1> PMID:9636086; gbb<4> PMID:9636086
- MAN1 (MAN1): MAN1<Δ81> (ectopic) PMID:18723885
- Dd (Dullard): Ctdnep1<G0269> (ectopic) PMID:21790556; Ctdnep1<G0269> PMID:21790556
- cv-2 (crossveinless 2): cv-2<M1> PMID:28305413; cv-2<KO1> PMID:18539121; cv-2<F1-42> PMID:18539121; 2 more
- fbl (fumble): fbl<1>
- sax (saxophone): sax<P> PMID:8044837
- wdn (wings down): wdn<181> (maternal effect) PMID:1592256; wdn<48> (maternal effect) PMID:1592256
- dpp (decapentaplegic): dpp<d6> PMID:8044839; dpp<hr4> PMID:8044839; dpp<d6> PMID:9636086; 1 more
- ex (expanded): ex<697> PMID:10683183
- tkv (thickveins): tkv<7> PMID:22949619
- Egfr (Epidermal growth factor receptor): Egfr<f11> PMID:10089881; Egfr<t1> PMID:9383058; Egfr<t1> PMID:10089881
- inv (invected): inv<30> PMID:8849895
- vn (vein): vn<1>; vn<1> PMID:10588875; vn<1> PMID:9383058; 5 more
- Cdc42 (Cell division cycle 42): Cdc42<1> (ectopic) PMID:10772800
- ds (dachsous): ds<M114> PMID:7601355; ds<33k> PMID:7601355; ds<2D60b> PMID:7601355; 12 more
- scrt (scratch): scrt<hs.PR> PMID:7557390
- EcR (Ecdysone receptor): EcR<k06210> (ectopic) PMID:10753511
- 14-3-3epsilon (14-3-3epsilon): 14-3-3ε<j2B10> PMID:17660572; 14-3-3ε<ex4> PMID:17660572
- Bx (Beadex): Bx<MS1096> PMID:11023875
- Prl (Proxless): Prl<1>
- tok (tolkin): tok<Δ2-41> PMID:7813777
- cv (crossveinless): cv<1> PMID:15711536; cv<34> PMID:15711536; cv<51> PMID:15711536; 3 more
- shf (shifted): shf<1>; shf<2>; shf<2> PMID:15691765
- cv-c (crossveinless c): cv-c<M1> PMID:28305413; cv-c<c>; cv-c<1> PMID:15843408
- en (engrailed): en<1>
- if (inflated): if<3> PMID:10532829
- mys (myospheroid): mys<8> (ectopic) PMID:10753511
- kn (knot): kn<col-1> PMID:10375526; kn<1> PMID:10375526; kn<+m5> PMID:10375526

Further genes annotated to more specific terms (4):
- tt (tilt)
- N (Notch)
- ara (araucan)
- ab (abrupt)
